Organism: Homo sapiens
Source: miEAA, miRPathDB GO Molecular function mature

microRNAs (3):
- hsa-miR-215-5p
- hsa-miR-31-3p
- hsa-miR-29a-3p

microRNA set: ribonuclease activity
